Module: M14.50 Inflammation
Species: Homo sapiens
Database: BloodGen3 blood transcription modules
Module aggregate: A33
Method: co-expression across 16 blood transcriptome conditions

Genes (18):
CD46 FTH1P12 F11R HIF1A FCGR3B LOC440926 TLR1 LRRK2 IDS RAB33B LOC347376 FTH1P2 ZFP36L1 SNX10 PHF20L1 MEFV LOC653604 SNAP23
